Organism: Drosophila melanogaster
Source: Gene Ontology annotations
Aspect: biological process
Evidence codes: IDA direct assay; IEA electronic annotation

Genes annotated directly (1):
- MRP (Multidrug-Resistance like Protein 1): involved in, IDA PMID:15373810

Genes annotated directly: involved in, IEA (13):
Ae2, alka, CG17139, CG17140, CG8916, GPHR, HisCl1, Ndae1, ort, pHCl-1, porin, Porin2, Rdl

Further genes annotated to more specific terms (37):
- Clic (Chloride intracellular channel)
- pHCl-2 (pH-sensitive chloride channel 2)
- ClC-b (Chloride channel-b)
- CG10353 (uncharacterized protein)
- ClC-c (Chloride channel-c)
- Grd (Glycine receptor)
- CG5404 (uncharacterized protein)
- Ncc69 (sodium chloride cotransporter 69)
- CG12773 (uncharacterized protein)
- CG3638 (uncharacterized protein)
- CG6928 (uncharacterized protein)
- subdued (subdued)
- CG9717 (uncharacterized protein)
- kcc (kazachoc)
- Best4 (Bestrophin 4)
- Prestin (prestin)
- CG10413 (uncharacterized protein)
- DAT (Dopamine transporter)
- Best2 (Bestrophin 2)
- CG5002 (uncharacterized protein)
- NKCC (sodium potassium chloride cotransporter)
- CG6125 (uncharacterized protein)
- Best1 (Bestrophin 1)
- GluClalpha (Glutamate-gated chloride channel subunit alpha)
- Best3 (Bestrophin 3)
- CG6938 (uncharacterized protein)
- Esp (Epidermal stripes and patches)
- CG14969 (uncharacterized protein)
- CG7912 (uncharacterized protein)
- CG9702 (uncharacterized protein)
- Lcch3 (Ligand-gated chloride channel homolog 3)
- SecCl (Secretory chloride channel)
- ClC-a (Chloride channel-a)
- wwk (white walker)
- CG6927 (uncharacterized protein)
- Nha1 (Na[+]/H[+] hydrogen antiporter 1)
- tty (tweety)

GO term: monoatomic anion transmembrane transport
The process in which a monoatomic anion is transported across a membrane. Monatomic anions (also called simple anions) are negatively charged ions consisting of exactly one atom.
Identifier: GO:0098656
Synonyms: anion transmembrane transport
Parent terms: is a monoatomic anion transport; is a monoatomic ion transmembrane transport
Child terms with annotated genes: chloride transmembrane transport (45)
